Organism: Homo sapiens
Source: Harmonizome dataset DisGeNET Gene-Disease Associations
Set type: disease
Association: gene-disease associations curated from genetic association studies
Measurement: genetic association by data aggregation from genome-wide association and other genetic association studies

Genes (132):
- A2M (alpha-2-macroglobulin)
- ABCB1 (ATP binding cassette subfamily B member 1)
- AKT1 (AKT serine/threonine kinase 1)
- APC (APC regulator of Wnt signaling pathway)
- ATF6 (activating transcription factor 6)
- ATP2A2 (ATPase sarcoplasmic/endoplasmic reticulum Ca2+ transporting 2)
- AURKA (aurora kinase A)
- CASP10 (caspase 10)
- CAV2 (caveolin 2)
- CAVIN1 (caveolae associated protein 1)
- CAVIN2 (caveolae associated protein 2)
- CCDC180 (coiled-coil domain containing 180)
- CCK (cholecystokinin)
- CCND1 (cyclin D1)
- CD6 (CD6 molecule)
- CDK11B (cyclin dependent kinase 11B)
- CDK19 (cyclin dependent kinase 19)
- CDK4 (cyclin dependent kinase 4)
- CDKN2A (cyclin dependent kinase inhibitor 2A)
- CEBPB (CCAAT enhancer binding protein beta)
- CHEK1 (checkpoint kinase 1)
- CPM (carboxypeptidase M)
- CRK (CRK proto-oncogene, adaptor protein)
- CSF1R (colony stimulating factor 1 receptor)
- CTAG1A (cancer/testis antigen 1A)
- CTAG1B (cancer/testis antigen 1B)
- CTNNB1 (catenin beta 1)
- DDIT3 (DNA damage inducible transcript 3)
- DDR2 (discoidin domain receptor tyrosine kinase 2)
- DYRK1B (dual specificity tyrosine phosphorylation regulated kinase 1B)
- E2F1 (E2F transcription factor 1)
- E2F4 (E2F transcription factor 4)
- EGFR (epidermal growth factor receptor)
- EML4 (EMAP like 4)
- EPAS1 (endothelial PAS domain protein 1)
- EWSR1 (EWS RNA binding protein 1)
- FASN (fatty acid synthase)
- FGF21 (fibroblast growth factor 21)
- FGFR1 (fibroblast growth factor receptor 1)
- FOLH1 (folate hydrolase 1)
- FOXP1 (forkhead box P1)
- FRS2 (fibroblast growth factor receptor substrate 2)
- FUS (FUS DNA/RNA binding protein)
- G0S2 (G0/G1 switch 2)
- GDNF (glial cell derived neurotrophic factor)
- GNAS (GNAS complex locus)
- GPNMB (glycoprotein nmb)
- GPS2 (G protein pathway suppressor 2)
- HCCS (holocytochrome c synthase)
- HEATR3 (HEAT repeat containing 3)
- HMGA1 (high mobility group AT-hook 1)
- HMGA2 (high mobility group AT-hook 2)
- HOXC13 (homeobox C13)
- HSP90AA1 (heat shock protein 90 alpha family class A member 1)
- IGF1 (insulin like growth factor 1)
- IGF2 (insulin like growth factor 2)
- IGFBP5 (insulin like growth factor binding protein 5)
- IL6 (interleukin 6)
- KCNH1 (potassium voltage-gated channel subfamily H member 1)
- KIT (KIT proto-oncogene, receptor tyrosine kinase)
- KLF6 (KLF transcription factor 6)
- LBR (lamin B receptor)
- LDLR (low density lipoprotein receptor)
- LEP (leptin)
- LPP (LIM domain containing preferred translocation partner in lipoma)
- MAP3K5 (mitogen-activated protein kinase kinase kinase 5)
- MAZ (MYC associated zinc finger protein)
- MBTPS1 (membrane bound transcription factor peptidase, site 1)
- MBTPS2 (membrane bound transcription factor peptidase, site 2)
- MDM2 (MDM2 proto-oncogene)
- MLH1 (mutL homolog 1)
- MMP2 (matrix metallopeptidase 2)
- MSH2 (mutS homolog 2)
- MSRA (methionine sulfoxide reductase A)
- MYOCD (myocardin)
- NF1 (neurofibromin 1)
- OSBP (oxysterol binding protein)
- PAX8 (paired box 8)
- PDGFRA (platelet derived growth factor receptor alpha)
- PDGFRB (platelet derived growth factor receptor beta)
- PDIK1L (PDLIM1 interacting kinase 1 like)
- PER1 (period circadian regulator 1)
- PER2 (period circadian regulator 2)
- PIK3CA (phosphatidylinositol-4,5-bisphosphate 3-kinase catalytic subunit alpha)
- PIK3CB (phosphatidylinositol-4,5-bisphosphate 3-kinase catalytic subunit beta)
- PIK3CD (phosphatidylinositol-4,5-bisphosphate 3-kinase catalytic subunit delta)
- PIK3CG (phosphatidylinositol-4,5-bisphosphate 3-kinase catalytic subunit gamma)
- PLAG1 (PLAG1 zinc finger)
- PLIN1 (perilipin 1)
- PLK1 (polo like kinase 1)
- PNPLA2 (patatin like domain 2, triacylglycerol lipase)
- PNPLA3 (patatin like domain 3, 1-acylglycerol-3-phosphate O-acyltransferase)
- PPARG (peroxisome proliferator activated receptor gamma)
- PSMD8 (proteasome 26S subunit, non-ATPase 8)
- PTEN (phosphatase and tensin homolog)
- PTK2 (protein tyrosine kinase 2)
- PTK7 (protein tyrosine kinase 7 (inactive))
- PTX3 (pentraxin 3)
- RASA2 (RAS p21 protein activator 2)
- RET (ret proto-oncogene)
- RPS14 (ribosomal protein S14)
- S100A4 (S100 calcium binding protein A4)
- SBF1 (SET binding factor 1)
- SDC1 (syndecan 1)
- SMUG1 (single-strand-selective monofunctional uracil-DNA glycosylase 1)
- SOD1 (superoxide dismutase 1)
- SOX10 (SRY-box transcription factor 10)
- SOX2 (SRY-box transcription factor 2)
- SOX21 (SRY-box transcription factor 21)
- SPIN1 (spindlin 1)
- SRC (SRC proto-oncogene, non-receptor tyrosine kinase)
- SREBF1 (sterol regulatory element binding transcription factor 1)
- STAT3 (signal transducer and activator of transcription 3)
- STAT6 (signal transducer and activator of transcription 6)
- STS (steroid sulfatase)
- TAF12 (TATA-box binding protein associated factor 12)
- TAF15 (TATA-box binding protein associated factor 15)
- TAL1 (TAL bHLH transcription factor 1, erythroid differentiation factor)
- TARDBP (TAR DNA binding protein)
- TBC1D9 (TBC1 domain family member 9)
- TERT (telomerase reverse transcriptase)
- THRSP (thyroid hormone responsive)
- TIMP1 (TIMP metallopeptidase inhibitor 1)
- TIMP4 (TIMP metallopeptidase inhibitor 4)
- TP53 (tumor protein p53)
- TP53INP2 (tumor protein p53 inducible nuclear protein 2)
- TRIO (trio Rho guanine nucleotide exchange factor)
- VIM (vimentin)
- WWTR1 (WW domain containing transcription regulator 1)
- XPO1 (exportin 1)
- YBX1 (Y-box binding protein 1)
- ZIC1 (Zic family zinc finger 1)

Gene set: Childhood Liposarcoma
Link: https://www.disgenet.org/browser/0/1/0/C0279984
